Organism: Homo sapiens
Source: Gene Ontology annotations
Aspect: biological process
Evidence codes: IDA direct assay; ISS sequence or structural similarity

Genes annotated directly (2):
- SLC18B1 (solute carrier family 18 member B1): involved in, IDA PMID:25355561
- TAF7 (TATA-box binding protein associated factor 7): acts upstream of positive effect, ISS

Further genes annotated to more specific terms (2):
ATP13A2, SLC45A4

GO term: spermine transport
The directed movement of spermine, N,N-bis(3-aminopropyl)-1,4-diaminobutane, a polyamine formed by the transfer of a propylamine group from decarboxylated S-adenosylmethionine to spermidine, into, out of or within a cell, or between cells, by means of some agent such as a transporter or pore.
Identifier: GO:0000296
Parent terms: is a polyamine transport
Child terms with annotated genes: spermine transmembrane transport (2)
